Organism: Mus musculus
Source: MSigDB 2026.2.Mm, GO biological process

Members (196):
Proz Rab27a Evl Angptl6 Fn1 Gp1ba Svep1 Angpt2 Fcer1g Apoe Fzd6 Adtrp Cfhr2 Pros1 Apoh Cd9 Serpine2 Plau Pdia2 Ceacam1 Fundc2 F2r Hpse F2 Cfh
Tyro3 Angptl7 Ap3b1 Serpine1 Dtnbp1 Procr Prdx2 F13b Gp9 F10 Bloc1s3 Angptl1 Fgb Prkca F5 Fgl1 Psen2 Psen1 Anxa5 Emilin1 Tmprss6 Klkb1 Lyst Tpsab1 Pdpn
Hps6 Cd40lg Prkcd Itpr3 Stxbp1 F2rl3 Cav1 Pdgfra Angptl2 Stxbp3 Shh Rasa3 Hs3st5 Selp Adgrg1 Kng2 F12 Fga Bloc1s4 S100a9 Vps33b Tspan8 Papss2 Fbln1 Adra2c
Prkg1 Mertk P2ry1 Cela2a Pf4 Treml1 Thbs1 Hrg F2rl1 P2ry12 Prkcq Hps1 Foxa2 Vwf Plat Cfhr4 Angptl4 Gata1 F11 St3gal4 Cfhr1 Pdgfa Enpp4 Gp5 Flna
Tbxa2r Comp Alox12 Entpd1 F3 Fermt3 F13a1 Mmrn1 Tec Syk Il6ra Pdia6 Fgg Axl Gnas F7 Emilin2 Tfpi Adamts18 Gnaq Mpig6b Hnf4a Ptprj Angpt4 Lnpk
Pear1 Slc7a11 Wnt3a Ptpn6 Ctsg Pdia3 Plek Serpinc1 Adra2b Tspan9 Hgfac P2rx1 Nfe2l2 Pip5k1c Gp1bb Nbeal2 Anxa2 F2rl2 Entpd2 C1qtnf1 Plg Cd36 Angpt1 Plaur Fgl2
C1galt1c1 F8 Pdia4 Vkorc1 Serpinf2 Pdgfb Lilrb4a Hps4 Htr2a Pla2g4a Sh2b3 Cpb2 Kng1 Ano6 F9 Pik3cb Jak2 Itgb3 Adra2a Tubb1 Gp6 Slc4a1 Gna13 Ephb2 Srf
Vtn Ubash3b Rap2b Hps5 Ppia F11r Serpina10 Tlr4 Thbd Slc6a4 Proc Lyn Tmx1 Serpind1 Mfsd2b Gla Gas6 Psg23 Bloc1s6 Il6 Tspan32

Set: GOBP_COAGULATION
coagulation
Exact source: GO:0050817
